Organism: Homo sapiens
Source: Harmonizome dataset DisGeNET Gene-Disease Associations
Set type: disease
Association: gene-disease associations curated from genetic association studies
Measurement: genetic association by data aggregation from genome-wide association and other genetic association studies

Genes (8):
- AVP (arginine vasopressin)
- CCR6 (C-C motif chemokine receptor 6)
- CD14 (CD14 molecule)
- CRH (corticotropin releasing hormone)
- HMGB1 (high mobility group box 1)
- HSD11B1 (hydroxysteroid 11-beta dehydrogenase 1)
- NLRP3 (NLR family pyrin domain containing 3)
- TNF (tumor necrosis factor)

Gene set: Acute Arthritis
Link: https://www.disgenet.org/browser/0/1/0/C0263678
